Liver Reperfusion Injury
Homo sapiens, Rat Genome Database disease ontology annotations

Adverse functional, metabolic, or structural changes in ischemic tissues resulting from the restoration of blood flow to the liver, including swelling; hemorrhage; necrosis; and damage from free radicals.

Identifier: DOID:9002159
Synonyms: Hepatic Ischemia-Reperfusion Injury; Hepatic Reperfusion Injury; Liver Ischemia-Reperfusion Injury
Parent terms: is a Reperfusion Injury; is a Liver Injury
Evidence codes: IDA direct assay; IEP expression pattern; IMP mutant phenotype; ISO sequence orthology

Genes annotated directly (119):
- F3 (coagulation factor III, tissue factor): treatment, ISO PMID:11750579
- NOS3 (nitric oxide synthase 3): treatment, ISO PMID:28966130
- CST3 (cystatin C): ameliorates, ISO PMID:34400126
- MUC4 (mucin 4, cell surface associated): ISO PMID:21775928
- SERPINC1 (serpin family C member 1): treatment, IDA PMID:8589354; ISO PMID:24726586
- MFN2 (mitofusin 2): ISO PMID:24898700 | treatment, ISO PMID:27363631
- CASP12 (caspase 12 (gene/pseudogene)): treatment, ISO PMID:29428101
- IRF8 (interferon regulatory factor 8): ameliorates, ISO PMID:34400126
- CXCL1 (C-X-C motif chemokine ligand 1): ISO PMID:21092002 | ameliorates, ISO PMID:34400126 | treatment, ISO PMID:21092002
- CASP3 (caspase 3): ameliorates, ISO PMID:34144219
- TLR4 (toll like receptor 4): ISO PMID:21431875; ISO PMID:23395256 | severity, ISO PMID:22797797 | treatment, ISO PMID:21693218; ISO PMID:22019745; ISO PMID:27064547
- IL10 (interleukin 10): treatment, ISO PMID:21911118
- BECN1 (beclin 1): ameliorates, ISO PMID:34400126
- IL1A (interleukin 1 alpha): ISO PMID:19283466; ISO PMID:19595018 | treatment, ISO PMID:9840148
- EIF2AK3 (eukaryotic translation initiation factor 2 alpha kinase 3): ameliorates, ISO PMID:34144219
- SIRT1 (sirtuin 1): treatment, ISO PMID:24557422
- ATG7 (autophagy related 7): ameliorates, ISO PMID:34400126
- CCN1 (cellular communication network factor 1): ameliorates, ISO PMID:34144219
- C3 (complement C3): treatment, ISO PMID:19854450
- TNF (tumor necrosis factor): ISO PMID:10454827; ISO PMID:17164725 | treatment, ISO PMID:11129814; ISO PMID:11592783; ISO PMID:12131680; 7 more
- GPT (glutamic--pyruvic transaminase): treatment, ISO PMID:13678701; ISO PMID:22564598
- RAB8B (RAB8B, member RAS oncogene family): ameliorates, ISO PMID:34400126
- TNFRSF1A (TNF receptor superfamily member 1A): ISO PMID:23423194
- LBP (lipopolysaccharide binding protein): ISO PMID:12134092
- FN1 (fibronectin 1): ISO PMID:12651615
- BAX (BCL2 associated X, apoptosis regulator): ISO PMID:22647552 | ameliorates, ISO PMID:34144219 | treatment, ISO PMID:21092002; ISO PMID:22847887
- IREB2 (iron responsive element binding protein 2): treatment, ISO PMID:35720183
- ICAM1 (intercellular adhesion molecule 1): ISO PMID:8780571 | treatment, ISO PMID:7884306
- MMP15 (matrix metallopeptidase 15): ISO PMID:19595018
- HMGB1 (high mobility group box 1): ISO PMID:21431875; ISO PMID:22514737 | treatment, ISO PMID:24578610
- MGST3 (microsomal glutathione S-transferase 3): ISO PMID:17397868
- DDIT3 (DNA damage inducible transcript 3): ameliorates, ISO PMID:34144219
- CD14 (CD14 molecule): ISO PMID:22564590
- NFE2L2 (NFE2 like bZIP transcription factor 2): treatment, ISO PMID:22288937; ISO PMID:31952110
- ATF6 (activating transcription factor 6): ameliorates, ISO PMID:34144219
- TFPI (tissue factor pathway inhibitor): IDA PMID:9921794
- IL18BP (interleukin 18 binding protein): ISO PMID:25919765
- SELPLG (selectin P ligand): ameliorates, ISO PMID:16365457
- MUC17 (mucin 17, cell surface associated): ISO PMID:21775928
- TLR2 (toll like receptor 2): ISO PMID:25780291 | treatment, ISO PMID:16038046; ISO PMID:25769561
- CXCL6 (C-X-C motif chemokine ligand 6): ameliorates, ISO PMID:34400126
- IL6 (interleukin 6): ameliorates, ISO PMID:34144219; ISO PMID:34400126 | treatment, ISO PMID:22019745; ISO PMID:24752458; ISO PMID:31483550; 1 more
- LAMP2 (lysosome associated membrane protein 2): ameliorates, ISO PMID:34400126
- CFH (complement factor H): ISO PMID:19212187 | treatment, IDA PMID:19212187
- GSTM1 (glutathione S-transferase mu 1): ISO PMID:19595018
- ADM (adrenomedullin): ISO PMID:19212187 | treatment, IDA PMID:19212187
- SERPING1 (serpin family G member 1): treatment, IDA PMID:16367929
- IDH2 (isocitrate dehydrogenase (NADP(+)) 2): severity, ISO PMID:28938192
- MYD88 (MYD88 innate immune signal transduction adaptor): treatment, ISO PMID:22019745
- CCL5 (C-C motif chemokine ligand 5): severity, ISO PMID:28623253 | treatment, ISO PMID:28623253
- MIR223 (microRNA 223): ISO PMID:19104939; ISO PMID:28646120
- BCL2L1 (BCL2 like 1): treatment, ISO PMID:22847887
- CD40 (CD40 molecule): treatment, ISO PMID:14741776
- MIR34A (microRNA 34a): ISO PMID:28963950
- RAB10 (RAB10, member RAS oncogene family): ameliorates, ISO PMID:34400126
- BAD (BCL2 associated agonist of cell death): ISO PMID:22647552 | treatment, ISO PMID:22847887
- NFATC1 (nuclear factor of activated T cells 1): ISO PMID:36092961
- SLPI (secretory leukocyte peptidase inhibitor): ISO PMID:19595018
- SOD3 (superoxide dismutase 3): treatment, IMP PMID:11779401
- IL18 (interleukin 18): treatment, ISO PMID:14999688; ISO PMID:25919765
- MIR21 (microRNA 21): ISO PMID:29187695
- VEGFA (vascular endothelial growth factor A): ISO PMID:26451003
- IL1B (interleukin 1 beta): ISO PMID:21468628 | ameliorates, ISO PMID:34400126 | treatment, ISO PMID:31483550; ISO PMID:32155285
- ATG4D (autophagy related 4D cysteine peptidase): ameliorates, ISO PMID:34400126
- CCL7 (C-C motif chemokine ligand 7): ameliorates, ISO PMID:34400126
- RELA (RELA proto-oncogene, NF-kB subunit): treatment, ISO PMID:22019745
- IL1RN (interleukin 1 receptor antagonist): IDA PMID:9000676 | treatment, ISO PMID:12451245
- FADD (Fas associated via death domain): treatment, ISO PMID:23423194
- HP (haptoglobin): ISO PMID:17187421 | treatment, ISO PMID:21699906
- H2AX (H2A.X variant histone): treatment, ISO PMID:23792534
- CXCL9 (C-X-C motif chemokine ligand 9): ameliorates, ISO PMID:34400126
- MIR155 (microRNA 155): ISO PMID:28640790
- ELANE (elastase, neutrophil expressed): ISO PMID:10588515
- BID (BH3 interacting domain death agonist): ameliorates, ISO PMID:17893612
- CXCL2 (C-X-C motif chemokine ligand 2): ameliorates, ISO PMID:34400126
- IKBKG (inhibitor of nuclear factor kappa B kinase regulatory subunit gamma): treatment, ISO PMID:22381173
- MIR210 (microRNA 210): treatment, ISO PMID:32155285
- CS (citrate synthase): ISO PMID:25416448
- PF4 (platelet factor 4): exacerbates, ISO PMID:25440775
- MAPK8 (mitogen-activated protein kinase 8): ISO PMID:11679968
- CASP8 (caspase 8): treatment, ISO PMID:15300206; ISO PMID:23423194
- TRADD (TNFRSF1A associated via death domain): treatment, ISO PMID:23423194
- FGA (fibrinogen alpha chain): ISO PMID:23503399
- MMP9 (matrix metallopeptidase 9): treatment, ISO PMID:17255325
- PROC (protein C, inactivator of coagulation factors Va and VIIIa): IEP PMID:12605111 | treatment, IDA PMID:18507760
- MAP1LC3B (microtubule associated protein 1 light chain 3 beta): ameliorates, ISO PMID:34400126
- ITGAM (integrin subunit alpha M): exacerbates, ISO PMID:11447039 | treatment, ISO PMID:8387952
- GSK3B (glycogen synthase kinase 3 beta): treatment, ISO PMID:28807209
- ADIPOQ (adiponectin, C1Q and collagen domain containing): treatment, ISO PMID:23762489
- FASLG (Fas ligand): treatment, ISO PMID:18561025
- CASP9 (caspase 9): ameliorates, ISO PMID:34144219 | treatment, ISO PMID:23364428
- MUC1 (mucin 1, cell surface associated): ISO PMID:21775928
- FAS (Fas cell surface death receptor): ISO PMID:16222447; ISO PMID:17235585 | treatment, ISO PMID:18561025
- HMOX1 (heme oxygenase 1): treatment, ISO PMID:20446775
- CCR2 (C-C motif chemokine receptor 2): severity, ISO PMID:27229110
- TERT (telomerase reverse transcriptase): treatment, IDA PMID:19545665
- CCR1 (C-C motif chemokine receptor 1): ameliorates, ISO PMID:34400126
- UCP2 (uncoupling protein 2): ISO PMID:22195248
- MT-CO2 (mitochondrially encoded cytochrome c oxidase II): treatment, ISO PMID:22019745
- NOS2 (nitric oxide synthase 2): treatment, ISO PMID:22019745
- ATG13 (autophagy related 13): ameliorates, ISO PMID:34400126
- EPOR (erythropoietin receptor): ISO PMID:25769561
- EPO (erythropoietin): treatment, IDA PMID:25769561
- LTC4S (leukotriene C4 synthase): ISO PMID:17397868 | treatment, ISO PMID:17194456
- CXCL10 (C-X-C motif chemokine ligand 10): ameliorates, ISO PMID:34400126 | treatment, ISO PMID:18041715
- ALDH2 (aldehyde dehydrogenase 2 family member): treatment, ISO PMID:29589772; ISO PMID:30671488
- XDH (xanthine dehydrogenase): treatment, ISO PMID:24768926
- CYP1A1 (cytochrome P450 family 1 subfamily A member 1): ISO PMID:19595018
- NFKBIA (NFKB inhibitor alpha): treatment, ISO PMID:22019745
- CCL2 (C-C motif chemokine ligand 2): ISO PMID:9500701 | ameliorates, ISO PMID:34400126 | severity, ISO PMID:27229110 | treatment, ISO PMID:10630515
- SOD1 (superoxide dismutase 1): treatment, IMP PMID:11779401; IMP PMID:16555330
- ATG16L1 (autophagy related 16 like 1): ameliorates, ISO PMID:34400126
- JAK2 (Janus kinase 2): treatment, ISO PMID:22288937
- MIR145 (microRNA 145): ISO PMID:23166305
- SERPINE1 (serpin family E member 1): ISO PMID:12353078
- MGST2 (microsomal glutathione S-transferase 2): ISO PMID:17397868
- MAP3K7 (mitogen-activated protein kinase kinase kinase 7): ameliorates, ISO PMID:30076625 | exacerbates, ISO PMID:30622220
- BCL2 (BCL2 apoptosis regulator): ameliorates, ISO PMID:34144219 | treatment, ISO PMID:21092002; ISO PMID:22847887
- AGER (advanced glycosylation end-product specific receptor): ISO PMID:21431875
